Organism: Mus musculus (genes given as human orthologs)
Source: Harmonizome dataset ENCODE Histone Modification Site Profiles (part 3 of 3)
Set type: histone modification site profile
Association: gene-histone modification site profile associations by modification of histone near gene in cell line
Measurement: histone DNA-binding by ChIP-seq

Genes, continued:
GLB1L, KATNIP, VTI1B, FKBP14, NCK1, IQCC, HAUS6, MTHFD1L, ZFP69, PCIF1, COP1, ITGB1, INSYN1, FKBP2, CTPS1, RRAGA, MIF, E2F5, CEP170B, CDC5L, IGF2BP1, ALOXE3, SUMO2, TRIM37, ZNF282,
RMDN2, EBPL, CLTC, TJAP1, ATG16L1, SMARCA1, C2orf42, PEAK1, ANTXR2, NUP62, MOSPD1, CAPRIN2, NBEAL1, SLC9A8, UBE2K, COMMD5, SSMEM1, ZBTB6, NCOA7, LRRN4CL, SDCBP, TMEM126A, IFITM3, AFF4, HPS1,
CLIP2, MIER3, GADD45A, CEP55, MYO9A, RNF19A, SRSF5, TNPO2, RNF121, XPO7, ZFP57, THOC5, PLEKHJ1, PRCP, UACA, GAS2, BMI1, FAM181B, PMEPA1, DDX52, ADCK1, MEOX1, SVEP1, WHRN, KIF13A,
RAB36, NUDT4, CHAF1A, FRAS1, UXS1, RPS6, RAB30, KLF7, GPC6, UBXN4, PRR3, KCTD7, SLC39A1, WDR44, DBX2, NNAT, STON2, COPS8, CAPN2, ALKBH2, ATP8A1, LRRC47, COPS6, KMT5C, SBK1,
HIVEP2, PIGV, ATP6V1G1, NSUN6, TMEM209, MOGS, HIGD1A, MARCKS, MSANTD2, LIPA, EIF1AD, CCNT2, PYURF, TLE4, LIN28B, PEX11G, PTCH2, NR2C1, SNAI2, STRA6, UBTF, SNORA64, RARS2, RAB13, COL5A1,
ANKRD44, HSPG2, MRPL42, UBE4B, TBC1D9, ATP11C, EIF4A2, SFXN3, ZNF519, POLR3H, SCARB2, DHX29, GOSR1, NFATC1, SCRT1, CNOT3, GNAI1, TRMT44, SUPT16H, ABCB7, UTP6, SMAD5, DDX54, SCAF1, NUPR2,
H1-4, SLX1B, GEMIN8, VDAC1, GTF2E1, MGAT2, UPF2, CNOT2, ETS2, PRRC2A, PLEKHG1, ACO2, UQCRC2, OSBPL11, ELF3, NIPBL, DCAKD, RSBN1L, HERPUD1, OAT, ZFP2, MINAR2, DOCK4, MTDH, CDC26,
NRF1, H2AC11, SMG5, MYL9, TEAD1, CAPZA1, STARD7, ZNF213, LASP1, HSD17B11, MORC2, AASDH, GHDC, TOP2B, ANK3, CENPE, SARS1, KIDINS220, MIR22, CCNG2, MARS1, VOPP1, MYO19, EVA1A, MOAP1,
DGKZ, SERF1A, CHSY1, SLC25A14, MINDY1, METTL14, RANBP1, GALT, GTF2I, APH1B, AFG2A, GALM, APOOL, RFC3, NCKAP5L, MPHOSPH8, NCK2, SLC15A4, GLMN, CHST14, SKA3, UBE2J1, SMIM13, GNB2, PALM2AKAP2,
TMEM38A, TRIM71, LMCD1, PTTG1IP, SENP6, CNPY4, SPG21, ADAMTS1, COPS2, RACK1, EIF5, YEATS4, MBD5, SEPTIN7, STIL, HDHD3, SERINC2, SENP8, RRAGD, TBPL1, SNX6, CDC42BPB, COL4A2, CCDC85C, MAB21L2,
LYSMD3, ZBTB37, TMX4, MRPS27, CASQ1, WAC, GEN1, DHX40, CDON, ALG3, CLDN9, MIR24-1, FAM204A, LRRC28, CMTM4, CFAP68, EDC4, ARHGAP18, ERCC5, SERTAD1, ZNF790, TSSK6, C8orf76, CCNJL, CDAN1,
TRIQK, HAX1, RPS27, VIPAS39, COQ7, ZNF609, MANSC4, H3-3B, ALDH2, BRD9, JMJD6, ZNF25, APBB3, KLF6, C2CD3, RHOA, KANSL2, PTOV1, SLC30A1, PCYOX1, SEC11A, FUT8, SELENOF, XPO4, TMEM222,
BGN, ADAM10, PRIMA1, MAP3K7, GALK2, TIMM23, UBA2, MRPS31, SCAMP4, CBX6, ZNF395, CSDC2, USB1, WDR89, TUBGCP3, CCDC28B, ABHD1, SLC71A2, METAP2, SETD1A, SULF2, MGST1, GALNT7, MIER1, PSMB7,
PLPP3, TTC19, SGK3, H2AC13, TMEM138, IRAG1, LETM2, MAF1, POLDIP3, ZRSR2, LRRC17, CDK2, ZBTB5, PLOD3, PDIA3, PTK2, YTHDF2, CACUL1, SMG7, TBCC, ZFP90, RPGR, ARK2N, SETD1B, CLNS1A,
NCOR2, SEC14L1, RAPGEF1, TRIM24, CNOT10, ELAVL1, EBF3, GMEB2, NONO, NSD1, NCAPD3, H3C6, MIR542, NDUFAF3, ZNF35, RNF31, UBLCP1, FASN, MAS1, GALK1, CITED1, LAMP2, GLUD1, ISCA1, PRDM16,
RSL24D1, MRI1, RRAGB, FNDC11, PRSS35, RIPK1, SPG11, TRNAU1AP, SRGAP3, RBM18, PET117, DMXL1, ATF4, PON2, SOX12, ABHD17B, ADPRM, NRAS, NDUFB11, NR1H2, POLD1, POMT1, GMPR, AMD1P2, FTSJ1,
ILF3, ZNF146, RYK, NDC1, POT1, SIN3A, EIF2S2, POP7, AMZ2, HDAC1, HNRNPA0, NAMPT, ADI1, OGFR, POLN, SPINDOC, PPP1R12B, THOC1, HMGN3, RAB14, MED20, USF1, RPL36A, FADS2, ARIH2,
JMJD4, NLGN3, INCENP, TTF1, PIGO, LMNB1, ZFAT, TAF11, RFESD, PPARGC1A, SLC25A5, HMGN5, NRDE2, COG1, LURAP1L, CAMSAP2, RRN3, RTL6, AMBRA1, MSX1, PHC1, RPL32, TRIM41, ATP5F1D, METTL17,
MALL, EXOSC3, PALS1, LOC100129361, DOCK1, CAMTA1, MTRF1, AMDHD2, TBC1D17, ADPRH, MPZL1, TRIT1, SLC45A4, TMEM185A, MYO1B, CD93, ALDH7A1, OGN, VPS37A, ZNF780B, ALCAM, PLD1, FUNDC1, TUBGCP6, GHRH,
SLC35A1, RORA, GLO1, HDDC3, ITPRID2, TGS1, RAD51, REPS1, NUP153, CEP120, NCLN, GIT2, ZNF524, SLC43A2, MRPL27, UQCC4, CACHD1, TASP1, IDH2, RBM26, TIRAP, ALDOA, HES1, SH3TC2, GRSF1,
ZNF445, UBE2M, TNFSF12, ITM2B, NDUFS6, SOCS6, FBN2, TRIP6, DCAF10, RNF145, UBR1, RNF20, ATG101, DTWD1, COMMD3, RPL5, CWC27, KATNAL1, TMEM143, TERC, KCTD1, PRAMEF8, ARFGAP2, GAB2, DLG5,
PHYKPL, KIFBP, PAK1IP1, WDR13, RITA1, EGLN2, SEC61G, PLXNA3, TLR4, GBA2, CIAO2A, SNUPN, MEPCE, TIA1, SASS6, TNC, FTSJ3, CSTF2, CDK4, H2BC4, MEMO1, DPM1, MLEC, LARGE1, AURKAIP1,
TRAF3IP2, RTKN, CIAPIN1, GYS1, RECK, RFPL4B, DENND5A, SERP2, ADO, MEOX2, CDPF1, MTX3, SSR1, NAPA, SLC35B1, CHTOP, WBP4, ASB3, SETD4, TMBIM1, STC1, UBAP1, PHOSPHO2, MCUR1, SCN2B,
CSNK1G2, PYGB, LNX1, XBP1, RS1, B9D1, GSTA4, BTBD9, IDUA, PTH1R, SPNS1, ZBTB25, RAB33B, TST, ITGB3BP, KLF3, RNASEH2C, ATP5F1C, PIM1, ILKAP, PLXNB1, LMAN1, ACADSB, GET4, SKIC3,
SLC35D1, CAND1, POLE3, SLC38A2, ROBO1, SAMD1, GUCD1, WDR62, ZCCHC24, ZDHHC14, TCF4, OSBPL3, PRNP, TLCD1, OTULIN, LAMA2, PARP6, TNS3, ZNF521, UTP3, THTPA, SMOC2, CSTB, MEF2A, RNF11,
ZNF516, UBL4A, PSMD7, NKTR, PIMREG, WDR1, ACTB, ALG10B, NR2F2, RAB10, NHERF2, YES1, BCLAF1, ANKRD34A, QRICH1, MFAP2, FAM53C, UBR7, HSPE1, VMAC, ETFA, SNRNP200, ZNHIT1, H3C11, BBOX1,
H3C7, WDFY3, SENP2, RELA, ERI3, QKI, PYGO2, WNK1, TBX2, TNKS2, H4C16, CEP63, ARMCX4, MIDEAS, ANKRD49, PKIA, FNTA, ANKRD50, GSTZ1, ATP5MK, ILF2, NRM, TXN, MIR27A, TOMM7,
TMED5, TMEM223, PAX9, SCARNA2, BAZ2A, SH3GLB1, TRPC2, MIS12, H2BC17, GADD45B, RIOK1, CABCOCO1, ZCCHC4, TIMM22, TXNDC11, ADIPOR1, CSDE1, REEP5, RAB21, AGA, ATPAF2, WDR12, APEX1, OCIAD1, KLHL23,
PRICKLE2, SNORD2, TMEM87A, IWS1, FANCM, NEIL1, RABGAP1, BTBD6, NOA1, MAP1LC3A, MAGED1, SULF1, CPED1, PCDH10, SLC1A4, RPS23, CLPX, TONSL, FBXW11, USH1C, AXL, LINGO1, LOC100505767, HSP90B1, ERAL1,
ETFBKMT, SPART, SNX18, TRIP4, PUM3, HSPA9, PYCR3, USP6NL, ZNF567, SMC2, TRIP12, FANCC, SLC16A13, GNB1, ITGB1BP1, ZNF706, TBL2, SFT2D3, ATG9A, CDKN1C, CALM3, NCAM1, KANK2, MCRIP1, ZSWIM1,
ZNF653, MAB21L1, NFKBIZ, TGFBR3, ACTG2, NDUFV2, MCCC1, RNASEL, SAT2, ZNF710, EXT1, MPV17, FARSB, ITSN1, PTGR1, INPP5B, SH2D3C, ZFYVE19, DNAAF19, ZC3H10, AVL9, RPSA, TTC33, CYREN, ECHDC3,
SNORD68, RNF214, PTGIS, BACH1, KIF20A, TVP23B, ALDH3B1, SRRM1, BZW1, POFUT3, PPCDC, MFSD11, PRDX6, TMPO, GOPC, NNT, WDR86, MIR483, MYO5A, SPAG7, MTHFD1, CDK10, LIAS, DHX35, HRAS,
AK3, CASP6, C3orf70, HSD17B12, COG4, NAP1L1, CKS2, SF1, RPL30, PLEKHF2, CLEC11A, MRPS35, STK24, CECR2, LAMTOR3, GDF5, CLCN5, KLHL15, PPCS, FBXO8, EEF1AKMT2, MTPAP, MTRFR, NRDC, PLEKHG2,
PRKAA1, SGF29, CCDC157, PML, FLVCR1, PRPF39, VCP, TMEM131L, LRP4, GALNT5, NUDT8, ZNF451, FGF10, OXA1L, WFDC2, SRSF10, TECPR1, MCRS1, GNPDA2, C5orf34, MANEA, CRCP, AOX1, LRCH4, ABCB10,
ARCN1, FAM131A, CALHM2, ST3GAL1, TEFM, AURKB, PIBF1, CDV3, POLR3D, PHF20, ZWINT, ACTR2, PTGES2, PKN1, VEZF1, ATF5, CREB3L2, ACBD6, HAS2, SLC25A11, FBXO30, SERTAD4, FLII, MYB, EIF3K,
TEX30, ITPRIPL2, PARVA, ART1, FAM114A1, PHETA2, BOC, MGRN1, USP9X, BNIP1, NOSIP, STXBP6, GLOD4, TEX10, FGD3, RAP1GDS1, SNX33, FMR1, GATD1, CDC7, NDFIP2, RPL34, HEXIM1, ACAP3, ZNF606,
MAP4K5, CACNA1H, ZNF667, RICTOR, H4C2, AFF2, SCAND1, RPS21, HSF2, ZFAND3, AP1S2, ATP2A1, SLC6A6, SNORA26, ECD, HNRNPC, ABHD8, NRP1, PLOD1, MAFF, HDAC5, ZNF511, SFSWAP, SNRPD2, MYMK,
MGAT1, STYXL2, MRPL52, POLR1H, TCEAL9, CD63, CADM1, CAD, RBM34, USP29, FYRD1, CREBL2, TMEM258, TRIM35, TMEM64, ZFAND5, GTF3C6, AP4B1, LIMD1, ARL6IP1, MIR130A, SP1, C21orf91, TTC21B, CREBBP,
TUG1, SSH1, LGALS1, TGFB3, MAPK7, MRTO4, UIMC1, RNF167, COMMD2, S1PR3, STMND1, OLFML3, TUT7, HNRNPDL, MRPL53, TRAPPC6B, PDIA4, DDHD1, SNORD34, STX4, RBM47, FOXO3, CRKL, GFM2, DDX1,
EXD2, TELO2, FAM133B, ARF6, B3GNT5, DUT, SDE2, RALY, EIF4E3, CLN8, UBP1, TTYH3, ZBTB14, STAT1, MATN3, TAOK1, STK38L, GLA, SNAPC3, RHOQ, WARS2, LSM2, GEMIN6, NAA25, GJC1,
THUMPD1, KIAA1549, CCND1, CDK12, PRIM2, ARL11, RMND5B, OTUD7B, DSCC1, FAM89B, MBD4, SAV1, NXT2, UBE2G1, GXYLT2, PTP4A1, GSTCD, DYNC1H1, EMILIN2, RPL12, EFNA1, PDPN, AGTR2, LUC7L, LAMB2,
SNORD99, ALG14, PLOD2, STAU1, FIZ1, LIX1, DHX38, SAMHD1, PRAG1, YJU2, ENOPH1, MAPK14, TOMM6, PLK1, ADCY2, NEURL4, GPATCH3, IPMK, TRIM45, ARHGAP24, AMMECR1L, GNAQ, SNORD35A, ZEB2, ZFAND2A,
ABCG2, ENC1, PARG, HIPK3, WBP11, COPE, EXOC5, HSPA1B, NME3, NCAPD2, SPIN1, SNRPA, URGCP, IRF3, RNF115, PPP1R10, RIPK2, CEP97, DPT, DPM3, ZNF518B, RFT1, CHORDC1, POGZ, CBLL1,
CMIP, FBXO11, GGPS1, DLAT, PTPN11, PLSCR1, LONP1, SLC26A7, EPB41L3, COX7B, TCF3, ST7L, CPEB2, MPST, CARMIL1, CC2D1B, UROS, TENT4A, TSPAN31, SEM1, FARS2, ASPH, C1orf21, YAP1, CFL1,
DDX25, PATZ1, HEATR5B, TAF9, SEC13, LSM10, PLAA, C1orf159, SGCE, C18orf54, TMEM164, ZBTB44, UBQLN4, LRCH1, EDA, OVCA2, ADAMTSL2, NADSYN1, NDUFAF8, PROCR, GAPVD1, GOLGA1, PSENEN, SLK, KMT2B,
MTA2, DDX55, NCOA1, CAMK2D, PPP3R1, PLAGL1, RHEBL1, MIR2861, ZZZ3, RFXANK, ZNF518A, ING5, NOTCH4, HDAC10, ZNF426, PPIG, NTAQ1, PDS5A, CARNMT1, MICU2, CEP350, CLK2, SAYSD1, MIR205, RBX1,
ECT2, RCOR1, ZNF473, RHOC, SYNGR4, PPP2R3C, SKA1, ZNF780A, DMAC2L, SNURF, KIAA1755, ALAD, RPS17, CCDC8, SMC5, ZDHHC17, KANSL1, CEP131, TWSG1, KIAA1143, NUCKS1, MAZ, KLHL9, TRIO, NARF,
MAK16, SAFB, CYP2J2, CSF2RA, TRIM11, ZRSR2P1, TBX3, PAFAH1B3, C4orf46, FXYD6, ADGRL3, CHCHD1, ARID5B, EOGT, SMNDC1, TTC23, SNORD104, CGN, PIH1D1, CCDC91, ZNF91, FPGT, NOTCH3, MELK, AKNA,
ITGAV, MMAB, WRAP53, TACC2, VIRMA, MIR130B, INPP5A, MATR3, IARS2, CSRNP1, RASA1, PRKAR2B, CSPP1, LNPEP, TMEM51, SMO, ANKRD13A, RAB11B, PTPN12, TMEM260, RBFOX2, ZNF560, ASPN, TIMELESS, GARIN5A,
MSRB3, ZNF286A, B3GNT9, TMEM80, ASB4, TICAM1, ITPKB, NDOR1, CD200, PAXX, FANCF, EFNA4, RPS27A, PRRG1, AHSA2P, MICAL1, WDR4, FAN1, ZIC3, MFN2, DDX27, ANXA2, LDAH, RETSAT, HCFC1,
AKT1S1, PTPRG, RASGRP3, GFER, EAPP, TIMM9, TXNRD3, CLOCK, COPS5, TPR, CRTAP, AZI2, TMEM167A, PABPN1, NRBF2, PDF, DOHH, BANF1, MERTK, LRBA, H2AC12, DEDD2, SLC25A39, SEC62, OGDH,
GUSB, PDCD1, RP2, SH3RF1, ENAH, MYD88, ENDOG, RBM4, SYDE1, ATP5MC2, DCAF5, FAR1, GTPBP2, SPCS3, SERTAD3, TRIP11, KDM2B, PMS2, TUBA3E, REL, LATS2, CD276, GLB1, CRTC2, FRYL,
GUCY1A2, SUSD6, RB1, PCMT1, SNX9, DNPEP, ANAPC11, SLC12A4, NCKAP1, C5orf63, VMA21, IK, AGPAT4, KAT2B, YPEL3, POLR2B, AARSD1, SOCS4, CRABP2, PRELID1, SSU72, COPZ2, TSPYL3, VRK2, KPNA4,
NUP50, TBC1D8B, TEKT2, PRPSAP2, RAMAC, TMC3, ING2, RNASEH1, AP5M1, TNFAIP8, NRIP1, CSNK1G3, PLEKHF1, FNBP1L, LENG9, LRR1, GLI3, SYNE4, DECR1, EPN3, PRDM15, CYTH1, MAPRE2, UQCC6, ARL1,
FKBP1B, PTPN4, SDCCAG8, PPP1R12C, TXNDC17, PRADC1, CBFB, RNASEH2B, TRMT112, CPSF2, CHID1, PDGFA, SNHG12, HIC2, TMBIM6, SCRN2, RNF7, DBN1, KIF22, MRPS23, MTFR1L, LIMS1, GDI2, H2AJ, ATP6V1E2,
DAP3, SEPHS1, PSME4, IRAK1, SDR39U1, ZNF526, NMI, BRWD3, NUAK1, FZD2, SLC36A4, RNF135, ATG10, ZNF112, COL9A2, NACA, NGRN, AFG1L, DCTN6, INTS12, IGF2BP3, CFAP300, TMEM97, PPP1R13L, DUSP10,
C1orf35, MAML1, MYL12B, DIPK1A, YTHDF3, TOMM70, CCDC80, FSTL1, SLX4IP, PSMA6, CNOT12, ANKRD12, DTNA, ZBTB45, ZNF383, CKAP2, DYNC1LI2, TLE1, CDK1, PGD, AP4S1, TRAF3, MLXIP, DYNC2H1, ABCA9,
MAP2K5, SAMD14, PUS10, EXOSC10, MAF, NDEL1, BTG3, TMEM170B, TMEM129, SUPV3L1, NKAPD1, DLST, DPY19L1, FBXW7, MAN1A2, LST1, UBR5, RBBP4, RAD50, ALG13, EML6, DNAH6, DCPH1, SRSF6, SKP1,
ACSL3, KAT5, SLC41A1, SRGAP1, WIPF1, TXNDC9, DHRS11, ITFG1, RWDD1, TUFM, ETFRF1, YWHAE, MTHFS, IGF2, TMX3, PCSK6, GFRA3, RBCK1, SUB1, RMRP, ZNF226, TTC3, SLC16A7, SHROOM4, KDM1A,
VCF1, CISD2, ORAI1, CCDC78, RARA, COL6A3, CACNA2D1, SLC10A7, FHL3, RNF10, EDN3, PPP6R1, PACS2, MRFAP1, PEBP1, CBY1, BAP1, CBX3, HYPK, CEP250, SRRM2, PHTF2, JAK2, PTGES3, CSRP2,
TNPO3, C4orf51, IKZF5, ERGIC2, EXOG, VMP1, ME2, TOR2A, EYA3, BORCS8, RBM39, MORN2, TIMM10B, CIRBP, CHEK2, FRMD4A, HMGN1, VILL, NMT1, SOS1, PMS1, HOXC10, PPP2R5A, DNAJC14, CTBS,
ARMC6, AKAP13, TCIM, SFXN5, CBX8, CENATAC, DOK1, PRMT7, CLXN, RNLS, SLC3A2, LARS2, MSANTD3, PLA2G4A, EXOSC4, CSRNP2, RCE1, RABEPK, LRRK2, DCX, INTS14, ADAMTSL1, COL9A3, H2BC14, TRPM7,
TRIB1, FAHD1, ATP2A2, ISCA2, MAP3K10, RPS6KA2, CBLN3, POFUT4, HTATSF1, CTSO, CCDC40, REST, PNPLA8, TAF10, NUP43, COL11A1, IL17RD, XIAP, SGSM2, LARS1, DUSP12, DLG1, RAB40C, CALD1, ADAMTS15,
CATSPERD, LEO1, KLHL24, EYA1, SGPL1, LSM12, BTBD10, MNAT1, FBLN1, SNORA61, HECTD1, VPS52, ZNF597, CDKN1B, ZNF879, DACT1, KANK1, RAD54L2, POLR1D, LINS1, ASAP1, NDUFA2, BBS9, BEND5, CSNK1A1,
EEF1A1, SLC4A2, H3C8, GALNT10, C10orf71, NEDD1, POLG2, PIGY, LEMD2, PCYOX1L, BLOC1S1, CLDN12, ACBD3, GPANK1, VANGL1, VASP, P4HB, DUSP6, PCMTD1, RPS11, NUBP1, ADIG, HNRNPL, AFTPH, CCDC47,
MACO1, RHNO1, KIAA0825, NFIB, DNAI4, ALDH3A2, MTG1, HIVEP1, PPP2R1B, PRPF40A, LRRC56, ERCC4, ABCD1, SPRY4, SLC33A2, RIOX1, SSBP1, RINL, GIT1, SNW1, SRP14, DNAJB6, SEMA6A, PYCR2, PLCB4,
RIOK3, PHF8, TBL1X, ARNT2, ZSCAN12, LOC102288414, PRORP, DEDD, DEF8, DNAJB11, CD99L2, ARHGEF7, ATRX, SLC2A12, ACAT2, PYGO1, SEMA5A, NAGK, NRK, DYNC1LI1, DNAJC5, CALCRL, POLR1G, BMP2K, MIR424,
KRT7, STX5, PPAT, SUV39H2, HSP90AA1, ROBO4, YTHDC2, UGGT1, CHTF8, ZSCAN2, HS3ST3A1, TBL3, TSPAN4, DRG1, LMF2, ZNF22, ZNF558, ZBTB3, MLH3, CHRNA9, PKNOX2, PLPP1, NAV3, MLX, ITGB6,
ANXA1, DYNLT4, RPL35A, RASSF7, ZNRF2, WDR45B, EPCAM, MEX3D, TIAM2, NUCLEOLIN, NDC80, EBP, DKC1, ERI2, CTBP1, RHOBTB2, INTS13, CLPTM1, PCGF1, DNA2, SNN, CASP3, USP54, PPRC1, KDM4D,
CCNJ, ZNF462, KDM3B, CDIPT, SRPRA, TAF6L, MLLT3, PRRX2, CLASP1, TOP3B, HMGN2, FAM162A, DUSP4, ADH7, SMIM19, HBP1, SUPT3H, CBX1, ETNK1, RPP21, MB21D2, CREB3L4, XPO1, ECPAS, FOXP2,
MIR760, DDX39A, EPS15L1, SLC7A6, SP3, GRHL2, TTPA, C11orf24, ARHGAP12, MAPRE1, RNF170, ABCF3, SMARCAL1, RNASE10, AGBL3, EXTL2, CLPP, GNPNAT1, PMEL, ZSWIM4, CTTNBP2NL, RTEL1, OMA1, DCAF7, FADS1,
SMARCB1, TNRC18, PYROXD2, CYB5D1, THAP7, LIMD2, COX7C, SRA1, HDAC2, C5orf22, BCL2L13, USP27X, CELF1, SLC4A1AP, LRRIQ3, KEAP1, UBA1, RNF4, GMPPB, PRMT1, TEAD3, ZNF407, CPLANE1, RAB32, FRK,
AP2B1, MRPL21, PPIA, TOGARAM1, RHOJ, RNF24, GEMIN4, PHF20L1, PRKACB, TRIM39, LCORL, LRPAP1, RMDN1, ZC3H7B, ZBTB7A, PLEKHH2, NEK2, WDR73, MOB1B, NANP, TAF1, GPN3, ARFIP2, PEX26, LAPTM4A,
SEPTIN10, RNGTT, PRKRA, DNAJC27, ZNF322, SNX7, FEM1A, CD2BP2, VIM, DERL3, CDC50A, RHOB, EIF4ENIF1, PLXDC2, FNIP2, CBLB, NECTIN1, LY96, PPOX, CYBC1, MRPS30, XIST, MAP3K14, BORA, EXOC2,
ZSWIM7, ACTL6A, PPP1R9B, ZNF394, SARS2, BRD7, PGBD1, SWAP70, TXLNA, CHD4, VRK3, CAPN10, TCF7L1, LRRC41, BRD2, LRRC58, COX16, BUD13, YTHDC1, PDHA1, GNB1L, PSMB3, ELP6, ATP6V0A2, MACF1,
CDT1, TMEM161B, C11orf52, ZNF358, MIR92B, SMPD2, ZMYND10, TMEM128, TCAM1P, TOP1, PIGQ, VARS2, DGUOK, MIR148A, NASP, ZCCHC18, CASD1, IRS1, CDC42SE2, ZNF786, MRPL24, TBC1D5, CDC50B, FBXL7, CR1L,
PHKG2, NTF3, PHF21B, TMEM68, HELB, MED15, BCO2, MAPKAPK5, ASCC1, H2BC15, STK3, SNX27, SLC12A2, DCUN1D5, ACOT11, POLD2, EME1, CD28, NEDD4, ZNF563, SLC25A27, H2BC26, WASHC3, IFT74, FLNB,
RPS6KA1, ZKSCAN7, NPC2, PMVK, BIRC6, TMEM144, CCDC66, FBLN5, ALG9, ETV5, ANO6, ADNP, NAXD, ENKUR, PCGF6, B2M, SMAD7, TTC7A, IFNAR2, SLITRK5, JARID2, BSCL2, JPX, CENPQ, PRRT1,
H2BC12, PRDX5, MYL12A, MTAP, CCT7, FOXJ3, MEIS2, NKIRAS1, PDZD11, DACH1, ATP6V0E1, TRMT2A, PPP4R3B, GLYR1, BTAF1, PRR14, AGRN, MAN1B1, ARAF, HCCS, ATG2B, KTI12, ATOX1, ABTB1, BPTF,
AAMDC, DHRS2, LPAR6, NSL1, MSRB2, CNIH1, FAM171A1, NAA38, COIL, GTF2H2, RAVER1, JUN, RBM22, APOLD1, C9orf40, ARSK, SEPHS2, CDK5R1, NT5C, ELAVL4, MRPL18, RALGPS2, GAS5, STK26, MAEA,
ZNF627, CTPS2, DHX30, RMP64, GPHA2, RAD23B, SAMD4A, BRD8, EEF2KMT, SVOPL, SLBP, SOCS3, HPGDS, KRTCAP2, NOP58, NAA10, ARL14EP, EIF2B4, RILPL2, GRK4, PHYHD1, BTG1, PTBP3, RAP2B, IFIT2,
TMED3, EPRS1, ZNF250, ANAPC4, NENF, COA7, PARP3, FBXO4, RBM5, PITPNB, CAP1, HMCES, CLASP2, KCTD20, SGIP1, ELK1, TMEM131, ZNF467, SMDT1, MYH10, IMPDH2, CTDSP2, SEC16B, PPM1L, MAP4K4,
RBMX, H2AC7, PPA2, ING3, TTC14, TCP11L2, NPEPPS, FAM120AOS, ENO4, PRRX1, VPS26C, SIPA1L1, BIN1, RAB4B, PFKFB4, TTC8, KPNA6, GUF1, PDE12, OXSR1, ARRDC2, NUP107, FICD, EEIG1, TCEANC,
SOD1, ACD, ERCC1, RPL14, SPG7, AHNAK, VDAC3, PGK1, SSR4, TERF2, TUBGCP4, ATE1, MIR762, ZNF605, UNC5B, RSF1, WASF2, SPDL1, PRELID3A, COL4A5, LPCAT1, CCDC18, MRE11, PPP2R5C, PSMC2,
NF2, ZDHHC7, TMEM47, HKDC1, MOB4, H2AC21, MCM4, IGBP1, HS6ST2, PTCD3, MAP3K4, MCPH1, PPP1R15B, FLI1, MORF4L2, RNF220, TBC1D16, MDFI, RPS3, AMN1, PSMB10, AXIN1, APEX2, NDUFA13, NUDT5,
POLR2L, ID4, KDM6A, SOCS2, CUX1, PIPOX, STN1, TPI1, S1PR2, EXOSC8, IFNLR1, MEX3B, CALML4, LOC728392, SLC16A4, TMEM42, SIX5, EXO1, PRSS23, ZMAT1, SUOX, LSM6, NCOA2, TMEM107, EP300,
NYNRIN, UCMA, FGF11, CENPA, YPEL5, SPTLC1, LHFPL2, PROS1, APLP2, THRA, ERCC3, MRPS7, PHF2, KCNK1, MIR24-2, EFCAB11, PELO, CDK20, CDC23, THOC6, HUWE1, ALG8, DIS3L, GAMT, IFT46,
TENT2, ZBTB34, MIR27B, MSTN, CDH11, ATIC, SPAG9, H2AC25, TMEM267, ROR1, CHD1, TRIM26, RPAIN, TERF2IP, REXO4, PHTF1, EIF2B2, CACYBP, IFFO1, TRIR, TAF2, CASP8AP2, VPS8, SYPL1, SETD5,
ZNF839, HIKESHI, DHODH, CKAP4, OSBPL8, ANKIB1, CIMIP6, RHOT1, SHARPIN, SLC43A1, EXOSC2, CD81, PFKL, HNRNPAB, TMEM179B, PATL1, ERC1, EMC6, PLEKHA3, FKRP, ZNF644, IL23A, TAOK2, IPO13, UNC45A,
SRSF3, TIPRL, SNHG3, KCP, TRMT1, MDK, IKZF4, EFCAB14, COX5A, PCBP4, TARBP1, ITPA, OAF, LNX2, ZDHHC5, PPM1B, RPS27L, TNRC6B, GON7, YARS2, NDRG2, AIMP1, UNKL, ASPM, PRKN,
SPSB2, SP2, GSTO1, EYA4, DYRK2, CUL3, VPS26B, KIF15, USP11, BIRC5, RBL1, ATG4C, FBXL3, KCTD9, VAMP8, UNG, SOX11, SETMAR, EGFLAM, TSC22D4, PGP, NFIL3, GPATCH11, PPP1R18, PSMF1,
ACAD8, HDDC2, CDH6, BCL7B, H2BC8, TYW3, TMCO1, NEXMIF, HYLS1, MSH5, KDELR2, FAM76B, UBE2L3, AKAP7, ACCS, MRPL16, C19orf12, ZDHHC4, CCN2, UQCRH, KLHDC9, RPL23, CRADD, RC3H1, UQCR11,
IKZF2, BPHL, CD109, DTWD2, SART3, MTCP1, ACTR6, MAPK8, IRF2BPL, SLC43A3, STK11IP, OPHN1, CCDC9B, PDCD1LG2, PSRC1, REXO2, ZIK1, C12orf57, BOLA1, DIP2B, BCAS1, PHAF1, CTNNB1, UBE2A, PREP,
MAOA, ETFB, SAE1, KLHL25, SURF4, CMTR1, TP53INP2, SF3B3, SPPL2A, KLK11, SUPT5H, PDXP, SNX1, MPG, UBE2B, TRAPPC1, ATXN7L3, MRGPRE, MUC1, PHF6, DNAJA3, H1-0, SAP30, RRH, SNCAIP,
CDC14A, HYCC1, ANTKMT, PPP2R5B, SLC38A4, PLA2G6, DENND6B, MRPS21, PDCD6IP, FRA10AC1, ST6GAL1, SRSF7, N4BP1, FEM1B, PIM3, TDG, CD9, CASP8, NAA50, LEMD3, VPREB1, PRPF3, ABCE1, TBC1D10C, CTDNEP1,
SLC35A2, PSME1, PTRHD1, PEX10, ANGPTL7, H2BC6, E4F1, ASTE1, RMND1, TOB1, NUF2, SOS2, ATG4B, HACE1, SNORA17A, VCAN, PRMT6, PUS3, SIPA1, RAD17, RIC8A, ZMYM3, P2RX3, SIMC1, DGCR2,
GPR19, FAM53B, HNRNPH2, COL3A1, TRERF1, SINHCAF, PIF1, GPR108, ADPGK, TXN2, RGS3, SS18L2, CNPY2, POLR3B, FTL, MZT2A, RAB1B, ZNF687, SLC25A17, UBE2D2, NOP16, COL9A1, TRAM1, TMEM18, AAR2,
ZFHX2, RMC1, ETS1, PRIM1, MIP, WTAP, NR2F6, ESRRB, USP53, PTGR3, AKAP9, TFB1M, SNORD12, STUB1, RANBP3, PLXNB2, MAPK3, CCDC50, OSGEPL1, HAUS2, TRIM65, MEX3A, SUMO3, PEX2, LYSET,
ATG4D, CLK4, MPHOSPH10, RAC1, G3BP1, COQ4, DNM3OS, C1orf53, VBP1, FNDC3B, ACP2, PPP1R35

Set: H3K27ac_limb_mm9_1
